haemolytic
Homo sapiens, Harmonizome dataset GeneRIF Biological Term Annotations

Set type: biological term
Association: gene-biological term associations from literature-supported statements describing functions of genes
Measurement: association by literature curation

Genes (8):
CD46, CFB, CFH, CFHR1, CFHR5, CFI, LCN2, PKLR
